# LINC01929 (long independently transcribed non-coding RNA 1929)

Organism: Homo sapiens
Source: LncTarD

Positively regulated targets (1):
- FOXC1 (forkhead box C1): Squamous cell carcinoma, ceRNA(miR-137-3p), cell proliferation(+);cell invasion(+);cell migration(+);apoptosis process(-); PMID 33968763
